neurotransmitter uptake
Canis lupus familiaris, Gene Ontology annotations

The directed movement of neurotransmitters into neurons or glial cells. This process leads to inactivation and recycling of neurotransmitters.

Identifier: GO:0001504
Synonyms: neurotransmitter import
Parent terms: is a neurotransmitter transport; is a import into cell
Child terms with annotated genes: histamine uptake (4); neurotransmitter reuptake (11)
Aspect: biological process
Evidence codes: IEA electronic annotation

Genes annotated directly: involved in, IEA (8):
SLC1A6, SLC29A1, SLC6A3, SLC1A7, SLC29A2, SLC29A4, SLC6A11, SLC22A3

Further genes annotated to more specific terms (9):
- SLC18A1 (solute carrier family 18 member A1)
- SLC18A2 (solute carrier family 18 member A2)
- SLC18A3 (solute carrier family 18 member A3)
- SLC18B1 (solute carrier family 18 member B1)
- SLC22A1 (solute carrier family 22 member 1)
- SLC22A2 (solute carrier family 22 member 2)
- SLC6A1 (solute carrier family 6 member 1)
- SLC6A2 (solute carrier family 6 member 2)
- SLC6A4 (solute carrier family 6 member 4)
